autophagosome (GO:0005776)
Caenorhabditis elegans, WormEnrichr library GO Cellular Component 2018

Set type: genes annotated to a Gene Ontology cellular component

Genes (21):
T01H3.2, lgg-2, alfa-1, epg-8, tbc-12, sqst-5, syx-17, gldi-4, atg-9, sqst-2, inpp-1, C36E6.2, atg-16.1, sqst-3, sqst-1, sqst-4, C52B11.5, ZK632.12, lgg-1, unc-26, atg-16.2
